Organism: Homo sapiens
Source: miEAA, miRPathDB GO Biological process mature

microRNAs (9):
hsa-miR-124-3p, hsa-miR-126-3p, hsa-miR-145-5p, hsa-miR-146a-5p, hsa-miR-199a-5p, hsa-miR-206, hsa-miR-27a-5p, hsa-miR-29a-3p, hsa-miR-29b-3p

microRNA set: positive regulation of cell junction assembly
